TCF15 (transcription factor 15)
Homo sapiens, ChEA3 tissue library, pancreas

Content: genes co-expressed with the factor in samples of this tissue

Co-expressed genes (300):
KLRB1, LILRA1, ADGRE3, STAP1, SIGLEC17P, XXBAC-BCX360G3.2, XXBAC-BPG554J19.2, MEIKIN, CTD-2547E10.6, SIGLEC7, AIF1, CEACAM21, ALAS2, MYL4, IRF8, TIPE2, HCK, P2RY10, AOAH, AC079325.6, ADGRE1, CALHM6, TRBV20-1, PIK3R5, CCL14,
RCSD1, PIK3CG, MPEG1, GIMAP1, CLEC12A, STX11, MMP8, TYROBP, RP11-582E3.4, SPIC, C1orf162, GYPC, BTK, EVI2B, ENKUR, C19orf38, MEOX2, NKG7, TRGC2, SIGLEC9, CLECL1, CYRIA, WDR49, GAPT, P2RY13,
AL078584.1, MORC3, TRAT1, TRIM58, GIMAP8, FLI1, MEF2C, CLK3P2, CYTIP, CD244, LILRA4, BTLA, LYN, ABI3, IRAG2, FCGR3A, TMEM71, TFEC, OR2W3, RASSF2, GZMA, IPCEF1, TAGAP, ZNF366, SH2D1B,
ZEB2, AC005086.3, MYCT1, DOK2, PAGE2B, FABP4, RP11-206L10.8, DAPP1, SCLT1, GIMAP6, KIR3DL1, DOCK2, ANO2, CEACAM4, ARHGDIB, PALMD, GMFG, LAIR2, GIMAP5, CD48, PLEK, IGHV4-34, LCP2, PPP1R16B, KLF1,
ZNF831, TASL, BMS1P7, PHOSPHO1, ARHGEF6, CST7, ERG, AP1S2, MAP3K7CL, PSTPIP2, SNX20, APBB1IP, FGR, ZNF75A, CELF2, WAS, SAMSN1, PYHIN1, SEPTIN6, SLFN14, CD5L, DOCK8, FRMD3, PIP4K2A, PPP1R17,
NHSL2, MBNL3, FYB1, SASH3, PRKCB, BANK1, CTD-2007N20.1, WIPF1, SIGLEC5, TXK, IGKV2D-29, EVI2A, AQP9, PILRA, NCF1B, CX3CR1, GAB3, GIMAP7, FAM13B, XCL2, PCMTD1, FAM107A, ADIPOR1, XXBAC-BPG541D20.6, JAML,
CD53, TBX21, NCKAP1L, CAVIN2, CASP1, AC013264.1, HSPA12B, BIN2, MAX, TRGV7, GFI1B, SP140, GTF2A1L, TRIM10, KLRC3, BTNL10P, TNFSF8, NCF1, GVINP1, IRAK3, MEFV, HBM, KIF2A, RGS18, SLAMF1,
IL16, TMSB4XP1, CCL5, BCL2A1, FHDC1, TREML4, NFE2, HCLS1, IGHV1-3, APLF, PTPRCAP, PRKCQ, RIPOR2, GIMAP4, SPI1, RP11-632K20.7, RAB8A, OR5AO1P, CD180, CXCR2P1, KLRC4-KLRK1, SKAP1, CD86, CYBB, GIMAP2,
RAP1B, TXLNB, FCGR3B, IKZF1, MPO, FMO2, RPL23AP2, GNGT2, LSP1, HACD4, H3C10, MBNL1, BCL11A, CTB-133G6.1, FCER1G, NRGN, SH3BGRL, NLRC4, GZMH, TLR8, GRAP2, C1orf115, RNASE2, MYO1G, H4C13,
FCN1, RGS10, SPTA1, FGL2, PTGDR, GGTA1P, PRF1, RGS6, FAM30C, STK17B, MNDA, NCF4, SH2D3C, TUBB1, FTH1P22, CCDC69, PREX2, MBD2, RASGRP4, WDR64, TRGC1, CXCR1, MED12L, JAK2, SLA,
CD300E, RP13-279N23.2, STON1-GTF2A1L, SLC9A9, LST1, ST8SIA6, ARHGAP15, IGKV1D-33, STK4, QTMAN, H2BC7, CASP5, TRAF3IP3, BCL2, RAB8B, MTURN, CDYL, HLA-DPB1, THEMIS2, WDR44, RUBCNL, TAL1, TRAV8-2, ARHGAP25, CD52,
GSTA6P, FPR1, CD28, GPSM3, EFCAB13, RAB37, UBE2Q2, THEM5, KIR2DL3, IGHV1-67, CLEC10A, MATK, PTP4A2P2, NDUFS5P6, TBC1D31, RP4-641G12.3, AHSP, ARHGAP6, FLACC1, TRAC, BCL11B, PPBP, SMAP2, H2AC8, MMD
